# Antiphospholipid Syndrome

Organism: Homo sapiens
Source: Harmonizome dataset DisGeNET Gene-Disease Associations
Set type: disease
Association: gene-disease associations curated from genetic association studies
Measurement: genetic association by data aggregation from genome-wide association and other genetic association studies

A hypersensitivity reaction type II disease that is characterized by recurrent venous or arterial thrombosis and/or fetal losses associated with characteristic elevated levels of antibodies directed against membrane anionic phospholipids (anticardiolipin). (Human Disease Ontology, DOID_2988)

Genes (95):
- ABCA1 (ATP binding cassette subfamily A member 1)
- ACR (acrosin)
- ADAMTS13 (ADAM metallopeptidase with thrombospondin type 1 motif 13)
- ADIPOQ (adiponectin, C1Q and collagen domain containing)
- AGER (advanced glycosylation end-product specific receptor)
- AMH (anti-Mullerian hormone)
- ANXA2 (annexin A2)
- ANXA5 (annexin A5)
- ANXA8 (annexin A8)
- ANXA8L1 (annexin A8 like 1)
- APOH (apolipoprotein H)
- AQP4 (aquaporin 4)
- ATXN2 (ataxin 2)
- B2M (beta-2-microglobulin)
- CALR (calreticulin)
- CCL2 (C-C motif chemokine ligand 2)
- CD1D (CD1d molecule)
- CD36 (CD36 molecule (CD36 blood group))
- CPB2 (carboxypeptidase B2)
- CRP (C-reactive protein)
- CXCL10 (C-X-C motif chemokine ligand 10)
- CXCL12 (C-X-C motif chemokine ligand 12)
- CXCL8 (C-X-C motif chemokine ligand 8)
- DECR1 (2,4-dienoyl-CoA reductase 1)
- EDN1 (endothelin 1)
- EMD (emerin)
- F10 (coagulation factor X)
- F2 (coagulation factor II, thrombin)
- F2RL1 (F2R like trypsin receptor 1)
- F3 (coagulation factor III, tissue factor)
- F5 (coagulation factor V)
- FCGR2A (Fc gamma receptor IIa)
- FGA (fibrinogen alpha chain)
- FOXP3 (forkhead box P3)
- FRMD4A (FERM domain containing 4A)
- GP1BA (glycoprotein Ib platelet subunit alpha)
- GPI (glucose-6-phosphate isomerase)
- HLA-DPB1 (major histocompatibility complex, class II, DP beta 1)
- HLA-DRB1 (major histocompatibility complex, class II, DR beta 1)
- HMGB1 (high mobility group box 1)
- IDS (iduronate 2-sulfatase)
- IFNG (interferon gamma)
- IGF1 (insulin like growth factor 1)
- IGFBP1 (insulin like growth factor binding protein 1)
- IL1B (interleukin 1 beta)
- IL21 (interleukin 21)
- KLK3 (kallikrein related peptidase 3)
- LCT (lactase)
- LGALS9 (galectin 9)
- LPA (lipoprotein(a))
- LRP8 (LDL receptor related protein 8)
- MBL2 (mannose binding lectin 2)
- MOK (MOK protein kinase)
- MPL (MPL proto-oncogene, thrombopoietin receptor)
- MSN (moesin)
- MTHFR (methylenetetrahydrofolate reductase)
- MTOR (mechanistic target of rapamycin kinase)
- MYD88 (MYD88 innate immune signal transduction adaptor)
- NOS3 (nitric oxide synthase 3)
- NR1I2 (nuclear receptor subfamily 1 group I member 2)
- PC (pyruvate carboxylase)
- PF4 (platelet factor 4)
- PLAT (plasminogen activator, tissue type)
- PLG (plasminogen)
- PLSCR1 (phospholipid scramblase 1)
- PON1 (paraoxonase 1)
- PPARG (peroxisome proliferator activated receptor gamma)
- PROCR (protein C receptor)
- PROS1 (protein S)
- PTPN22 (protein tyrosine phosphatase non-receptor type 22)
- PTPRO (protein tyrosine phosphatase receptor type O)
- RAB4A (RAB4A, member RAS oncogene family)
- RO60 (Ro60, Y RNA binding protein)
- S100A10 (S100 calcium binding protein A10)
- SELP (selectin P)
- SELPLG (selectin P ligand)
- SERPINB2 (serpin family B member 2)
- SERPINC1 (serpin family C member 1)
- SERPINE1 (serpin family E member 1)
- SH2B2 (SH2B adaptor protein 2)
- SH2B3 (SH2B adaptor protein 3)
- SLC52A1 (solute carrier family 52 member 1)
- SSB (small RNA binding exonuclease protection factor La)
- SYCP2L (synaptonemal complex protein 2 like)
- TFPI (tissue factor pathway inhibitor)
- THBD (thrombomodulin)
- TLR4 (toll like receptor 4)
- TNF (tumor necrosis factor)
- TNFRSF11B (TNF receptor superfamily member 11b)
- TNFRSF1B (TNF receptor superfamily member 1B)
- TREX1 (three prime repair exonuclease 1)
- TRIM21 (tripartite motif containing 21)
- TSHR (thyroid stimulating hormone receptor)
- VIM (vimentin)
- VWF (von Willebrand factor)

Link: https://www.disgenet.org/browser/0/1/0/C0085278
